negative regulation of transcription by RNA polymerase II
Aspergillus nidulans FGSC A4, Gene Ontology annotations

Any process that stops, prevents, or reduces the frequency, rate or extent of transcription mediated by RNA polymerase II.

Identifier: GO:0000122
Synonyms: down regulation of transcription from RNA polymerase II promoter; down-regulation of transcription from RNA polymerase II promoter; downregulation of transcription from RNA polymerase II promoter; inhibition of transcription from RNA polymerase II promoter; negative regulation of transcription from Pol II promoter; negative regulation of transcription from RNA polymerase II promoter
Parent terms: is a regulation of transcription by RNA polymerase II; is a negative regulation of DNA-templated transcription
Regulates: negatively regulates transcription by RNA polymerase II
Child terms with annotated genes: negative regulation of transcription initiation by RNA polymerase II (1)
Aspect: biological process
Evidence codes: IBA biological aspect of ancestor; IEA electronic annotation; IMP mutant phenotype

Genes annotated directly (3):
- ANIA_00387 (deoxyribodipyrimidine photo-lyase PHR1): acts upstream of or within, IMP PMID:18495868
- qutR: acts upstream of or within, IMP PMID:8704987
- steA (sexual development transcription factor SteA): acts upstream of or within, IMP PMID:10792717 | involved in, IMP PMID:10792717

Genes annotated directly: involved in, IEA (14):
ANIA_02973 ANIA_03065 ANIA_03578 ANIA_05494 ANIA_07106 ANIA_08663 ANIA_10970 creA hdaA nctB pkaA rcoA spt6 ste20

Genes annotated directly: involved in, IBA (27):
AN1226 ANIA_00885 ANIA_01453 ANIA_01546 ANIA_01669 ANIA_01902 ANIA_01962 ANIA_02020 ANIA_02208 ANIA_02811 ANIA_03178 ANIA_03549 ANIA_03693 ANIA_03760 ANIA_03761 ANIA_06221 ANIA_06264 ANIA_08271 ANIA_09164 ANIA_09328 ANIA_10334 areA hir3 MAT2 sreA
swc4 znfA
